# MULTIPLE PTERYGIUM SYNDROME, LETHAL TYPE

Organism: Homo sapiens
Source: DisGeNET, curated associations
Class: Disease or Syndrome

Associated genes (6):
- CHRNG (cholinergic receptor nicotinic gamma subunit): score 0.71; CTD, GENOMICS_ENGLAND, ORPHANET, UNIPROT; 3 papers
- CHRNA1 (cholinergic receptor nicotinic alpha 1 subunit): score 0.70; CTD, GENOMICS_ENGLAND, ORPHANET, UNIPROT; 2 papers
- CHRND (cholinergic receptor nicotinic delta subunit): score 0.70; CTD, GENOMICS_ENGLAND, ORPHANET, UNIPROT; 2 papers
- NEB (nebulin): score 0.31; ORPHANET; 1 papers
- RYR1 (ryanodine receptor 1): score 0.31; ORPHANET; 1 papers
- RAPSN (receptor associated protein of the synapse): score 0.30; ORPHANET; 0 papers

UMLS: C1854678
